Set: Senile Sclerosis Of Aortic Cusp
Species: Homo sapiens
Database: Harmonizome dataset DisGeNET Gene-Disease Associations
Link: https://www.disgenet.org/browser/0/1/0/C0428796
Set type: disease
Association: gene-disease associations curated from genetic association studies
Measurement: genetic association by data aggregation from genome-wide association and other genetic association studies

Genes (19):
- AGER (advanced glycosylation end-product specific receptor)
- AHSA1 (activator of HSP90 ATPase activity 1)
- AIMP2 (aminoacyl tRNA synthetase complex interacting multifunctional protein 2)
- BMP4 (bone morphogenetic protein 4)
- CAD (carbamoyl-phosphate synthetase 2, aspartate transcarbamylase, and dihydroorotase)
- CRK (CRK proto-oncogene, adaptor protein)
- CRP (C-reactive protein)
- ESR1 (estrogen receptor 1)
- FGF23 (fibroblast growth factor 23)
- GRAP2 (GRB2 related adaptor protein 2)
- MAPK1 (mitogen-activated protein kinase 1)
- MAPK14 (mitogen-activated protein kinase 14)
- NOG (noggin)
- NTF3 (neurotrophin 3)
- POLDIP2 (DNA polymerase delta interacting protein 2)
- RNF19A (ring finger protein 19A, RBR E3 ubiquitin protein ligase)
- S100A1 (S100 calcium binding protein A1)
- S100B (S100 calcium binding protein B)
- SPP1 (secreted phosphoprotein 1)
